L-glutamine metabolic process
Drosophila melanogaster, Gene Ontology annotations

The chemical reactions and pathways involving glutamine, 2-amino-4-carbamoylbutanoic acid.

Identifier: GO:0006541
Synonyms: glutamine metabolism
Parent terms: is a proteinogenic amino acid metabolic process
Child terms with annotated genes: L-glutamine catabolic process (1); ammonia assimilation cycle (1); L-glutamine biosynthetic process (2)
Aspect: biological process
Evidence codes: IBA biological aspect of ancestor; IEA electronic annotation; ISS sequence or structural similarity

Genes annotated directly (2):
- GLS (Glutaminase): involved in, IEA; ISS
- r (rudimentary): involved in, IEA; IBA

Genes annotated directly: involved in, IEA (10):
Prat2 Gfat1 Gfat2 l(3)72Dr AsnS Ctps CG9674 Prat bur l(3)72Dp

Further genes annotated to more specific terms (2):
Gs2, Gs1
